Membrane cofactor protein (CD46)
Therapeutic Target Database, clinical trial target

Gene: CD46
Synonyms: Trophoblast leukocyte common antigen; TLX; MIC10; MCP
Function: May be involved in the fusion of the spermatozoa with the oocyte during fertilization. Also acts as a costimulatory factor for T-cells which induces the differentiation of CD4+ into T-regulatory 1 cells. T-regulatory 1 cells suppress immune responses by secreting interleukin-10, and therefore are thought to prevent autoimmunity. Acts as a cofactor for complement factor I, a serine protease which protects autologous cells against complement-mediated injury by cleaving C3b and C4b deposited on host tissue.

Drugs by highest clinical status
Phase 1: FOR46
